Set: GOBP_CHEMOKINE_C_X_C_MOTIF_LIGAND_2_PRODUCTION
Species: Homo sapiens
Database: MSigDB 2026.2.Hs, GO biological process
Description: chemokine (C-X-C motif) ligand 2 production
Exact source: GO:0072567

Members (18):
POSTN, TNF, MIR766, F2RL1, HMGB1, FOXP1, MAP2K5, CD74, TLR4, MIF, LPL, MIR146A, KLF4, OAS1, TIRAP, TGFB1, DEFB124, OAS3
